# developmental and epileptic encephalopathy 27

Organism: Danio rerio
Source: Alliance of Genome Resources disease annotations
Evidence codes: IEA electronic annotation

A developmental and epileptic encephalopathy characterized by early onset seizures, delayed psychomotor development and intellectual disability with variable severity that has material basis in heterozygous mutation in the GRIN2B gene on chromosome 12p12.

Associated genes (2):
- grin2bb (glutamate ionotropic receptor NMDA type subunit 2B b): implicated via orthology, IEA based on GRIN2B (Hsa)
- grin2ba (glutamate ionotropic receptor NMDA type subunit 2B a): implicated via orthology, IEA based on GRIN2B (Hsa)

Identifier: DOID:0080444
Synonyms: DEE27; early infantile epileptic encephalopathy 27; EIEE27
Parent terms: is a early infantile epileptic encephalopathy; is a autosomal dominant disease; is a developmental and epileptic encephalopathy
